Disease: Microcysts
Species: Homo sapiens
Database: DisGeNET, all sources
UMLS: C1513269
Class: Anatomical Abnormality

Score below 0.1, mostly text-mined (12):
AQP2, COL5A1, TNC, KRT3, KRT12, MEF2C, MUC1, ST3GAL4, SS18, TIMP1, MLYCD, MMD
